Organism: Gallus gallus
Source: Gene Ontology annotations
Aspect: biological process
Evidence codes: IBA biological aspect of ancestor; IEA electronic annotation

Genes annotated directly (4):
- IDH1: involved in, IEA; IBA
- IDH2: involved in, IEA; IBA
- IDH3A: involved in, IBA
- IDH3B: involved in, IBA

GO term: isocitrate metabolic process
The chemical reactions and pathways involving isocitrate, the anion of isocitric acid, 1-hydroxy-1,2,3-propanetricarboxylic acid. Isocitrate is an important intermediate in the TCA cycle and the glycoxylate cycle.
Identifier: GO:0006102
Synonyms: isocitrate metabolism
Parent terms: is a tricarboxylic acid metabolic process; is a secondary alcohol metabolic process
